Gene list: COMBINED OXIDATIVE PHOSPHORYLATION DEFICIENCY
Species: Homo sapiens
Database: Enrichr library ClinVar 2025
Set type: genes associated with a disease
Resource: https://www.ncbi.nlm.nih.gov/clinvar/

Genes (26):
- PTCD3 (pentatricopeptide repeat domain 3)
- AIFM1 (apoptosis inducing factor mitochondria associated 1)
- MRPS2 (mitochondrial ribosomal protein S2)
- ATP5F1A (ATP synthase F1 subunit alpha)
- TXN2 (thioredoxin 2)
- MRPS22 (mitochondrial ribosomal protein S22)
- C1QBP (complement C1q binding protein)
- AARS2 (alanyl-tRNA synthetase 2, mitochondrial)
- PRORP (protein only RNase P catalytic subunit)
- GFM1 (G elongation factor mitochondrial 1)
- TRIT1 (tRNA isopentenyltransferase 1)
- SLC25A26 (solute carrier family 25 member 26)
- MRPS7 (mitochondrial ribosomal protein S7)
- TIMM22 (translocase of inner mitochondrial membrane 22)
- FASTKD2 (FASTK mitochondrial RNA regulator 2)
- TAMM41 (TAM41 mitochondrial translocator assembly and maintenance homolog)
- POLRMT (RNA polymerase mitochondrial)
- TSFM (Ts translation elongation factor, mitochondrial)
- GATB (glutamyl-tRNA amidotransferase subunit B)
- MRPS34 (mitochondrial ribosomal protein S34)
- MRPS14 (mitochondrial ribosomal protein S14)
- QRSL1 (glutaminyl-tRNA amidotransferase subunit QRSL1)
- NFS1 (NFS1 cysteine desulfurase)
- TUFM (Tu translation elongation factor, mitochondrial)
- GFM2 (GTP dependent ribosome recycling factor mitochondrial GFM2)
- LYRM4 (LYR motif containing 4)
